adenohypophysis peliosis
Mus musculus, Mouse Genome Informatics, Mammalian Phenotype annotations of single-gene genotypes

presence of cyst-like blood-filled lakes or cavities (extravasated erythrocytes not contained in capillaries) within the anterior lobe of the pituitary gland

Identifier: MP:0013334
Synonyms: adenophysis peliosis; anterior pituitary peliotic cavities; peliosis of the anterior pituitary lobe
Parent terms: is a abnormal adenohypophysis morphology; is a pituitary gland peliosis

Genes whose perturbation gives this phenotype (1):
- Drd2 (dopamine receptor D2): Drd2<tm1Low>/Drd2<tm1Low> PMID:9247267
